Organism: Homo sapiens
Source: Harmonizome
Significance values for all gene-SNP pairs testing likelihood that SNP affects gene expression

SGIP1 (chr1_66518889_G_A_b38; SNP on Chromosome 1 (Genotype Tissue Expression, rs72677052))
DOCK9 (chr13_99086300_G_A_b38; SNP on Chromosome 13 (Genotype Tissue Expression, rs117633128))
GCAT (chr22_37803215_G_T_b38; SNP on Chromosome 22 (Genotype Tissue Expression, rs6000896))
ABCC5 (chr3_184017498_C_G_b38; SNP on Chromosome 3 (Genotype Tissue Expression, rs9869029))
FSTL4 (chr5_133590713_T_G_b38; SNP on Chromosome 5 (Genotype Tissue Expression, rs7727556))
ABO (chr9_133271325_C_T_b38; SNP on Chromosome 9 (Genotype Tissue Expression, rs551100))
TBX22 (chrX_80023687_G_T_b38; SNP on Chromosome X (Genotype Tissue Expression, rs1429591))
CCDC74A (chr2_131581937_A_G_b38; SNP on Chromosome 2 (Genotype Tissue Expression, rs11674634))
PPM1A (chr14_60245797_G_C_b38; SNP on Chromosome 14 (Genotype Tissue Expression, rs8018093))
GGT1 (chr22_24599701_A_G_b38; SNP on Chromosome 22 (Genotype Tissue Expression, rs2006092))
IGHMBP2 (chr11_68894608_A_T_b38; SNP on Chromosome 11 (Genotype Tissue Expression, rs602805))
LSAMP (chr3_117873501_C_A_b38; SNP on Chromosome 3 (Genotype Tissue Expression, rs6804394))
PSME3IP1 (chr16_57163833_G_T_b38; SNP on Chromosome 16 (Genotype Tissue Expression, rs62037356))
ELP2 (chr18_36158533_T_C_b38; SNP on Chromosome 18 (Genotype Tissue Expression, rs12185396))
XRRA1 (chr11_74948888_G_A_b38; SNP on Chromosome 11 (Genotype Tissue Expression, rs2119028))
ARHGAP27 (chr17_45452321_T_C_b38; SNP on Chromosome 17 (Genotype Tissue Expression, rs1079434))
MPP2 (chr17_43902932_T_C_b38; SNP on Chromosome 17 (Genotype Tissue Expression, rs231489))
TAS2R4 (chr7_141801872_G_A_b38; SNP on Chromosome 7 (Genotype Tissue Expression, rs17464668))
MRPL21 (chr11_68887595_C_A_b38; SNP on Chromosome 11 (Genotype Tissue Expression, rs2444765))
BKGD (chr11_93767849_C_T_b38; SNP on Chromosome 11 (Genotype Tissue Expression, rs10765633))
GLYAT (chr11_34470394_T_C_b38; SNP on Chromosome 11 (Genotype Tissue Expression, rs499406))
BSND (chr1_54991257_T_G_b38; SNP on Chromosome 1 (Genotype Tissue Expression, rs2495514))
RGS17 (chr6_153230523_T_C_b38; SNP on Chromosome 6 (Genotype Tissue Expression, rs2787863))
LCMT2 (chr15_43413472_C_T_b38; SNP on Chromosome 15 (Genotype Tissue Expression, rs12908460))
DRC8 (chr1_244970321_T_TCCTCC_b38; SNP on Chromosome 1 (Genotype Tissue Expression, rs145835471))
ITGB3BP (chr1_63543803_G_T_b38; SNP on Chromosome 1 (Genotype Tissue Expression, rs217448))
GOLGA6L10 (chr15_82223871_T_C_b38; SNP on Chromosome 15 (Genotype Tissue Expression, rs28578791))
FSTL4 (chr5_133590365_C_G_b38; SNP on Chromosome 5 (Genotype Tissue Expression, rs256244))
INKA1 (chr3_49660026_G_A_b38; SNP on Chromosome 3 (Genotype Tissue Expression, rs9836291))
NAPRT (chr8_143580905_G_A_b38; SNP on Chromosome 8 (Genotype Tissue Expression, rs1809148))

Collection: GTEx eQTL 2025
